Organism: Sus scrofa
Source: Gene Ontology annotations
Aspect: cellular component
Evidence codes: IBA biological aspect of ancestor; IEA electronic annotation; ISS sequence or structural similarity

Genes annotated directly (3):
- SLC34A1 (solute carrier family 34 member 1): is active in, IBA
- AQP1 (aquaporin 1): located in, IEA; ISS
- VCL (vinculin): located in, ISS

Genes annotated directly: located in, IEA (32):
MYO1E, PRKCI, USH1C, EPS8, SCART1, ACTB, VIL1, ACTN3, NHERF4, PDZK1, MYO15B, MYL6, FGD4, ATP6V0A4, RALGDS, SOAT2, FLII, DIAPH1, DCXR, MYO1D, LRP2, LCTL, PLS1, MYO6, CORO2A,
EZR, ANKS4B, MYH9, MYO7B, ENPEP, CAPZB, LIMA1

Genes annotated directly: is active in, IBA | located in, IEA (5):
MYO1B, MYO1A, SLC34A3, SLC2A2, SLC34A2

Further genes annotated to more specific terms (22):
ABCG2A, ACE2, CA4, CDHR5, CLTRN, DRD5, GNA12, GNA13, PLB1, PLD2, SI, SLC17A4, SLC22A5, SLC26A6, SLC27A4, SLC28A1, SLC28A3, SLC3A1, SLC6A19, SLC75A1, SLC9A3, TRPM6

GO term: brush border
The dense covering of microvilli on the apical surface of an epithelial cell in tissues such as the intestine, kidney, and choroid plexus; the microvilli aid absorption by increasing the surface area of the cell.
Identifier: GO:0005903
Parent terms: is a cluster of actin-based cell projections; part of apical part of cell
Child terms with annotated genes: brush border membrane (27)
